Organism: Candida albicans SC5314
Source: Gene Ontology annotations
Aspect: biological process
Evidence codes: IBA biological aspect of ancestor; IEA electronic annotation

Genes annotated directly (5):
- CAALFM_C401820CA (ribose phosphate diphosphokinase subunit): acts upstream of or within, IEA
- CAALFM_C500260WA (ribose phosphate diphosphokinase subunit): acts upstream of or within, IEA
- PRS5 (ribose phosphate diphosphokinase subunit): acts upstream of or within, IEA
- FHL1 (Fhl1p): involved in, IBA
- APA2 (bifunctional AP-4-A phosphorylase/ADP sulfurylase): involved in, IBA

Further genes annotated to more specific terms (65):
- ATP1 (F1F0 ATP synthase subunit alpha)
- ADE6 (phosphoribosylformylglycinamidine synthase)
- CAALFM_C500800CA (dioxygenase)
- BNA4 (kynurenine 3-monooxygenase)
- ATP18 (F1F0 ATP synthase subunit i)
- ATP7 (F1F0 ATP synthase subunit d)
- PRS1 (ribose phosphate diphosphokinase subunit)
- CAALFM_C603130WA (uncharacterized protein)
- ADE13 (adenylosuccinase)
- DUT1 (bifunctional dITP/dUTP diphosphatase)
- ADE2 (phosphoribosylaminoimidazole carboxylase)
- ATP20 (F1F0 ATP synthase subunit g)
- CAALFM_C108490WA (kynureninase)
- URA7 (CTP synthase)
- CAALFM_CR05440WA (3-hydroxyanthranilate 3,4-dioxygenase)
- HPT1 (hypoxanthine phosphoribosyltransferase)
- ATP3 (F1F0 ATP synthase subunit gamma)
- ATP6 (ATPase subunit 6)
- QCR10
- STF2 (Stf2p)
- FMP28
- CAALFM_C203210WA (uncharacterized protein)
- URA5 (orotate phosphoribosyltransferase)
- CDC21 (thymidylate synthase)
- RNR21 (ribonucleotide-diphosphate reductase subunit)
- ADE17 (bifunctional phosphoribosylaminoimidazolecarboxamide formyltransferase/IMP cyclohydrolase)
- ATP8 (ATPase subunit 8)
- ADE4 (amidophosphoribosyltransferase)
- PNP1 (purine-nucleoside phosphorylase)
- FAD1 (FMN adenylyltransferase)
- ATP16 (F1F0 ATP synthase subunit delta)
- BNA31
- CAALFM_C114310WA (deoxycytidine monophosphate deaminase)
- ATP2 (F1F0 ATP synthase subunit beta)
- URA1 (dihydroorotate dehydrogenase)
- CAALFM_C113270WA (nicotinamide-nucleotide adenylyltransferase)
- ATP5 (F1F0 ATP synthase subunit 5)
- CAALFM_C201530CA (glutamine-dependent NAD(+) synthetase)
- ADE8 (phosphoribosylglycinamide formyltransferase)
- CAALFM_C203360WA (AMP deaminase)
- ATP17 (F1F0 ATP synthase subunit f)
- CAALFM_C107840WA (nicotinate-nucleotide diphosphorylase (carboxylating))
- URA3 (orotidine-5'-phosphate decarboxylase)
- APT1 (adenine phosphoribosyltransferase)
- ADE12 (adenylosuccinate synthase)
- ATP19 (F1F0 ATP synthase subunit k)
- CAALFM_CR03740CA (riboflavin kinase)
- CAALFM_CR00350WA (nicotinamide-nucleotide adenylyltransferase)
- GUA1 (GMP synthase (glutamine-hydrolyzing))
- ADE5,7 (bifunctional aminoimidazole ribotide synthase/glycinamide ribotide synthase)
- NPT1 (nicotinate phosphoribosyltransferase)
- ATP9 (ATPase subunit 9)
- IMH3 (IMP dehydrogenase)
- CAALFM_C111790WA (bifunctional thymidylate/uridylate kinase)
- PNC1 (nicotinamidase)
- URA6 (bifunctional uridylate/adenylate kinase)
- RNR1 (ribonucleotide-diphosphate reductase subunit)
- CAALFM_C306110CA (NADH/NAD(+) kinase)
- ADK1 (adenylate kinase)
- YNK1 (nucleoside diphosphate kinase)
- URA4 (dihydroorotase)
- CYR1 (adenylate cyclase)
- ATP14 (F1F0 ATP synthase subunit h)
- ATP4 (F1F0 ATP synthase subunit 4)
- ADE1 (phosphoribosylaminoimidazolesuccinocarboxamide synthase)

GO term: nucleotide biosynthetic process
The chemical reactions and pathways resulting in the formation of nucleotides, any nucleoside that is esterified with (ortho)phosphate or an oligophosphate at any hydroxyl group on the glycose moiety; may be mono-, di- or triphosphate; this definition includes cyclic-nucleotides (nucleoside cyclic phosphates).
Identifier: GO:0009165
Synonyms: nucleotide anabolism; nucleotide biosynthesis; nucleotide formation; nucleotide synthesis
Parent terms: is a nucleotide metabolic process; is a nucleoside phosphate biosynthetic process
Child terms with annotated genes: purine nucleotide biosynthetic process (53); pyrimidine nucleotide biosynthetic process (13); cyclic nucleotide biosynthetic process (1); ribonucleotide biosynthetic process (41); 2'-deoxyribonucleotide biosynthetic process (6); pyridine nucleotide biosynthetic process (14); nucleotide salvage (9); flavin adenine dinucleotide biosynthetic process (1)
